Organism: Homo sapiens
Source: miEAA, NPInter mature

microRNAs (7):
hsa-miR-1256, hsa-miR-1303, hsa-miR-376a-3p, hsa-miR-376b-3p, hsa-miR-4282, hsa-miR-513a-3p, hsa-miR-659-3p

microRNA set: GNRHR
